FAM162A (Homo sapiens): relations recorded in curated interaction databases

FAM162A interacts with ADRB2 (BioGRID) [PMID 23798571]; AIFM1 (BioGRID) [PMID 34079125]; ANLN (BioGRID) [PMID 33961781]; ASPH (IntAct/BioGRID) [PMID 28514442, 33961781]; ATP1A3 (BioGRID) [PMID 33961781]; ATP2A1 (BioGRID) [PMID 33961781]; ATP2A3 (BioGRID) [PMID 33961781]; BSG (BioGRID) [PMID 26186194, 34709727]; CABP2 (BioGRID) [PMID 33961781]; CALD1 (BioGRID) [PMID 35271311]; CAVIN1 (BioGRID) [PMID 22939629]; CBL (BioGRID) [PMID 36470425]; CDH23 (BioGRID) [PMID 33961781]; COPE (BioGRID) [PMID 33961781]; COX15 (BioGRID) [PMID 32877691]; CPVL (BioGRID) [PMID 26186194]; CTNNA3 (IntAct/BioGRID) [PMID 28514442, 33961781]; EMC1 (BioGRID) [PMID 27342126]; GHITM (IntAct/BioGRID) [PMID 28514442, 33961781]; GPM6B (BioGRID) [PMID 33961781]; HACL1 (BioGRID) [PMID 22939629]; HCRTR2 (BioGRID) [PMID 33961781]; HNRNPL (BioGRID) [PMID 28611215]; HSP90AA1 (BioGRID/HPRD) [PMID 16698020]; HSP90AB1 (IntAct) [PMID 16698020].
FAM162A interacts with IKBKE (IntAct) [PMID 17353931]; IMMP1L (IntAct/BioGRID) [PMID 31617661]; IWS1 (BioGRID) [PMID 22939629]; LMNB1 (BioGRID) [PMID 35271311]; MALL (BioGRID) [PMID 33961781]; MAPK6 (BioGRID) [PMID 26972000]; MBNL1 (BioGRID) [PMID 33961781]; MRPL22 (BioGRID) [PMID 22939629]; NCAPD3 (IntAct) [PMID 29028794]; NDUFA4 (BioGRID) [PMID 27499296]; NRP1 (BioGRID) [PMID 34709727]; NTNG1 (BioGRID) [PMID 33961781]; OMA1 (IntAct/BioGRID) [PMID 31617661]; PARL (IntAct/BioGRID) [PMID 31617661]; PCDHA12 (IntAct/BioGRID) [PMID 28514442]; PRELID1 (BioGRID) [PMID 33961781]; RAB5A (IntAct/BioGRID) [PMID 31980649]; RMDN3 (BioGRID) [PMID 22939629]; SAAL1 (BioGRID) [PMID 33961781]; SCN4A (BioGRID) [PMID 33961781]; SERBP1 (BioGRID) [PMID 33961781]; SFXN1 (BioGRID) [PMID 34079125]; SIAE (BioGRID) [PMID 26186194]; SLC25A1 (BioGRID) [PMID 22939629]; SLC25A12 (BioGRID) [PMID 32877691].
FAM162A interacts with SLC25A51 (BioGRID) [PMID 32877691]; SLC7A14 (BioGRID) [PMID 33961781]; SPRED2 (BioGRID) [PMID 33961781]; SRRT (BioGRID) [PMID 22939629]; SSH3 (BioGRID) [PMID 33961781]; SSR3 (BioGRID) [PMID 22939629]; SYT6 (BioGRID) [PMID 33961781]; TIMM23B (BioGRID) [PMID 22939629]; TM9SF4 (BioGRID) [PMID 22939629]; TMEM70 (BioGRID) [PMID 32877691]; TRIM67 (BioGRID) [PMID 36215168]; TSPAN31 (BioGRID) [PMID 33961781]; UBL4A (BioGRID) [PMID 23246001]; UBQLN2 (BioGRID) [PMID 30442662]; VDAC1 (BioGRID) [PMID 15082785]; VDAC2 (IntAct/BioGRID) [PMID 15082785, 22939629, 31536960]; VIRMA (BioGRID) [PMID 29507755]; ZRANB1 (BioGRID) [PMID 35944360].